Organism: Gallus gallus
Source: Gene Ontology annotations
Aspect: biological process
Evidence codes: IDA direct assay; IEA electronic annotation

Genes annotated directly (1):
- WNT1 (Wnt family member 1): involved in, IDA PMID:15908424

Genes annotated directly: involved in, IEA (17):
- PARK7 (Parkinsonism associated deglycase)
- RACK1 (receptor for activated C kinase 1)
- MPP7 (membrane palmitoylated protein 7)
- CDH5 (cadherin 5)
- FNIP2 (folliculin interacting protein 2)
- GN3L (G protein nucleolar 3 like)
- TRABD2B (TraB domain containing 2B)
- SLF1 (SMC5-SMC6 complex localization factor 1)
- CLU (clusterin)
- MMP1 (matrix metallopeptidase 1)
- TFRC (transferrin receptor)
- NRG1 (neuregulin 1)
- DAB2IP (DAB2 interacting protein)
- TIRAP (TIR domain containing adaptor protein)
- LGALS3 (galectin 3)
- BAK1 (BCL2 antagonist/killer 1)
- RHOC (ras homolog family member C)

Further genes annotated to more specific terms (82):
ABCA1, ABCA3, ADCY7, AKAP9, AMBRA1, ARF6, ATM, ATR, BAG4, BAIAP2, BAIAP2L1, BAIAP2L2, BRCC3, BTK, C15orf62, CAND1, CARMIL1, CASR, CD36, CDC42EP1, CDC42EP2, CDC42EP3, CDC42EP4, CDH17, CDK5RAP2,
CLIP1, CRACD, CTTN, DHX33, DRG1, EIF4G1, FAM179B, FCHSD1, FCHSD2, FER, FERMT1, FERMT2, FES, GIT1, HIP1R, LATS1, LATS2, LMOD1, LMOD2, LOC100859468, LOC107055444, MAPRE1, MARCHF5, MYD88, NAV3,
NCK1, NCKAP1, NCKAP1L, NEK7, NUMA1, P2RX7, PAK1, PFN2, PIEZO1, PPP2CA, PPP2CB, PRKCE, PRKD1, PSMC6, PTK2B, PTPN22, RAP1B, RLTPR, SKAP1, SLAIN1, SLAIN2, STUB1, SUB1, TENM1, TERF1,
TLR4, TPPP2, TPPP3, TTBK1, VASP, ZDHHC1, ZDHHC5

GO term: positive regulation of protein-containing complex assembly
Any process that activates or increases the frequency, rate or extent of protein complex assembly.
Identifier: GO:0031334
Synonyms: up regulation of protein complex assembly; up-regulation of protein complex assembly; upregulation of protein complex assembly
Parent terms: is a regulation of protein-containing complex assembly; is a positive regulation of cellular component biogenesis; is a positive regulation of cellular component organization
Regulates: positively regulates protein-containing complex assembly
Child terms with annotated genes: positive regulation of protein polymerization (45); positive regulation of protein oligomerization (2); positive regulation of integrin activation (6); positive regulation of RNA polymerase II transcription preinitiation complex assembly (4); positive regulation of chaperone-mediated protein complex assembly (1); positive regulation of high-density lipoprotein particle assembly (1); positive regulation of NLRP3 inflammasome complex assembly (19); positive regulation of shelterin complex assembly (1); positive regulation of telomerase catalytic core complex assembly (2); positive regulation of clathrin coat assembly (1); positive regulation of eukaryotic translation initiation factor 4F complex assembly (1)
